nuclear histone mRNA catabolic process
Sus scrofa, Gene Ontology annotations

The chemical reactions and pathways resulting in the breakdown of histone messenger RNA (mRNA) within the nucleus.

Identifier: GO:0071045
Parent terms: is a histone mRNA catabolic process
Aspect: biological process
Evidence codes: IEA electronic annotation

Genes annotated directly (1):
- SSB (small RNA binding exonuclease protection factor La): involved in, IEA
